Organism: Homo sapiens
Source: Harmonizome dataset HPO Gene-Disease Associations
Set type: phenotype
Association: gene-phenotype associations by mapping disease genes to disease phenotypes
Measurement: association by data aggregation

Genes (70):
- AAGAB (alpha and gamma adaptin binding protein)
- ADA (adenosine deaminase)
- ATM (ATM serine/threonine kinase)
- BCL2 (BCL2 apoptosis regulator)
- BLM (BLM RecQ like helicase)
- BRAF (B-Raf proto-oncogene, serine/threonine kinase)
- CASP10 (caspase 10)
- CD19 (CD19 molecule)
- CD27 (CD27 molecule)
- CD81 (CD81 molecule)
- CES1 (carboxylesterase 1)
- CHD7 (chromodomain helicase DNA binding protein 7)
- CHEK2 (checkpoint kinase 2)
- COL14A1 (collagen type XIV alpha 1 chain)
- CR2 (complement C3d receptor 2)
- CTC1 (CST telomere replication complex component 1)
- DCLRE1C (DNA cross-link repair 1C)
- DKC1 (dyskerin pseudouridine synthase 1)
- DNASE1L3 (deoxyribonuclease 1L3)
- ICOS (inducible T cell costimulator)
- IL2RG (interleukin 2 receptor subunit gamma)
- IL7R (interleukin 7 receptor)
- ITK (IL2 inducible T cell kinase)
- KLHDC8B (kelch domain containing 8B)
- LIG4 (DNA ligase 4)
- LRBA (LPS responsive beige-like anchor protein)
- MAGT1 (magnesium transporter 1)
- MDM2 (MDM2 proto-oncogene)
- MLH1 (mutL homolog 1)
- MS4A1 (membrane spanning 4-domains A1)
- MSH2 (mutS homolog 2)
- MSH6 (mutS homolog 6)
- MYC (MYC proto-oncogene, bHLH transcription factor)
- MYD88 (MYD88 innate immune signal transduction adaptor)
- NBN (nibrin)
- NFKB2 (nuclear factor kappa B subunit 2)
- NHP2 (NHP2 ribonucleoprotein)
- NOP10 (NOP10 ribonucleoprotein)
- NRAS (NRAS proto-oncogene, GTPase)
- NSUN2 (NOP2/Sun RNA methyltransferase 2)
- PMS2 (PMS1 homolog 2, mismatch repair system component)
- PNP (purine nucleoside phosphorylase)
- PRF1 (perforin 1)
- PRKCD (protein kinase C delta)
- RAD54B (RAD54 homolog B)
- RAD54L (RAD54 like)
- RAG1 (recombination activating 1)
- RAG2 (recombination activating 2)
- RB1 (RB transcriptional corepressor 1)
- RECQL4 (RecQ like helicase 4)
- RMRP (RNA component of mitochondrial RNA processing endoribonuclease)
- RTEL1 (regulator of telomere elongation helicase 1)
- RUNX1 (RUNX family transcription factor 1)
- SH2D1A (SH2 domain containing 1A)
- STAT3 (signal transducer and activator of transcription 3)
- TAL1 (TAL bHLH transcription factor 1, erythroid differentiation factor)
- TCL1A (TCL1 family AKT coactivator A)
- TERC (telomerase RNA component)
- TERT (telomerase reverse transcriptase)
- TINF2 (TERF1 interacting nuclear factor 2)
- TNFRSF13B (TNF receptor superfamily member 13B)
- TNFRSF13C (TNF receptor superfamily member 13C)
- TNFSF12 (TNF superfamily member 12)
- TP53 (tumor protein p53)
- TP63 (tumor protein p63)
- USB1 (U6 snRNA biogenesis phosphodiesterase 1)
- WAS (WASP actin nucleation promoting factor)
- WIPF1 (WAS/WASL interacting protein family member 1)
- WRAP53 (WD repeat containing antisense to TP53)
- XIAP (X-linked inhibitor of apoptosis)

Gene set: lymphoma
A malignant (clonal) proliferation of B- lymphocytes or T- lymphocytes which involves the lymph nodes, bone marrow and/or extranodal sites. This category includes Non-Hodgkin lymphomas and Hodgkin lymphomas.. A cancer that affects lymphocytes that reside in the lymphatic system and in blood-forming organs.|A general term for various neoplastic diseases of the lymphoid tissue.|Any of a group of malignant tumors of lymphoid tissue that differ from HODGKIN DISEASE, being more heterogeneous with respect to malignant cell lineage, clinical course, prognosis, and therapy. The only common feature among these tumors is the absence of giant REED-STERNBERG CELLS, a characteristic of Hodgkin's disease. (Experimental Factor Ontology, EFO_0000574)
Link: http://compbio.charite.de/hpoweb/showterm?id=HP:0002665
